Organism: Mus musculus
Source: Mouse Genome Informatics, Mammalian Phenotype annotations of single-gene genotypes

Genes whose perturbation gives this phenotype (4):
- Mex3b (mex3 RNA binding family member B): Mex3b<tm1.2Mbld>/Mex3b<tm1.2Mbld> PMID:24803656
- Elmo1 (engulfment and cell motility 1): Elmo1<tm1.2Ravi>/Elmo1<tm1.2Ravi> PMID:20844538
- Arsa (arylsulfatase A): Arsa<tm1Gie>/Arsa<tm1Gie> PMID:21965315
- Mertk (MER proto-oncogene tyrosine kinase): Mertk<tm1Grl>/Mertk<tm1Grl> PMID:18159085

Phenotype: decreased Sertoli cell phagocytosis
decreased phagocytic activity of testicular Sertoli cells
Identifier: MP:0009853
Synonyms: impaired Sertoli cell phagocytosis; reduced Sertoli cell phagocytosis
Parent terms: is a abnormal Sertoli cell phagocytosis
